Compound: 3,5-dinitrocatechol
Species: Homo sapiens
Database: DSigDB
Evidence: ChEMBL activity

Targets (3):
- CYP2C9 (cytochrome P450 family 2 subfamily C member 9): Potency 10000.0 nM; Potency 794.3 nM; AC50 794.33 nM
- EHMT2 (euchromatic histone lysine methyltransferase 2): Potency 7943.3 nM
- KDM4E (lysine demethylase 4E): Potency 19952.6 nM; Potency 10000.0 nM; Potency 7943.3 nM
